thyroid gland carcinoma
Xenopus laevis, Alliance of Genome Resources disease annotations

A thyroid gland cancer that has material basis in epithelial cells.

Identifier: DOID:3963
Synonyms: thyroid carcinoma; thyroid carcinomas; thyroid head and neck cancer
Parent terms: is a thyroid cancer; is a carcinoma
Child terms with annotated genes: anaplastic thyroid carcinoma (2); thyroid gland adenocarcinoma (47); medullary thyroid carcinoma (2)
Evidence codes: IEA electronic annotation

Associated genes (20):
- atp6v0c.S (ATPase, H+ transporting, lysosomal 16kDa, V0 subunit c S homeolog): implicated via orthology, IEA based on ATP6V0C (Hsa)
- flt1.S (fms-related tyrosine kinase 1 S homeolog): marker via orthology, IEA based on FLT1 (Hsa)
- cd34.S (CD34 molecule S homeolog): marker via orthology, IEA based on CD34 (Hsa)
- cdh5.L (cadherin 5 L homeolog): marker via orthology, IEA based on CDH5 (Hsa)
- mycbp2.S (MYC binding protein 2, E3 ubiquitin protein ligase S homeolog): marker via orthology, IEA based on MYCBP2 (Hsa)
- flt4.L (fms related tyrosine kinase 4 L homeolog): marker via orthology, IEA based on FLT4 (Hsa)
- cd93.L (CD93 molecule L homeolog): marker via orthology, IEA based on CD93 (Hsa)
- flt1.L (fms-related tyrosine kinase 1 L homeolog): marker via orthology, IEA based on FLT1 (Hsa)
- cd34.L (CD34 molecule L homeolog): marker via orthology, IEA based on CD34 (Hsa)
- mycbp2.L (MYC binding protein 2, E3 ubiquitin protein ligase L homeolog): marker via orthology, IEA based on MYCBP2 (Hsa)
- ptprb.L (protein tyrosine phosphatase, receptor type B L homeolog): marker via orthology, IEA based on PTPRB (Hsa)
- kdr.L (kinase insert domain receptor L homeolog): marker via orthology, IEA based on KDR (Hsa)
- atp6v0c.L (ATPase, H+ transporting, lysosomal 16kDa, V0 subunit c L homeolog): implicated via orthology, IEA based on ATP6V0C (Hsa)
- ptprb.S (protein tyrosine phosphatase, receptor type B S homeolog): marker via orthology, IEA based on PTPRB (Hsa)
- cd93.S (CD93 molecule S homeolog): marker via orthology, IEA based on CD93 (Hsa)
- flt4.S (fms related tyrosine kinase 4 S homeolog): marker via orthology, IEA based on FLT4 (Hsa)
- kdr.S (kinase insert domain receptor S homeolog): marker via orthology, IEA based on KDR (Hsa)
- robo4.L (roundabout guidance receptor 4 L homeolog): marker via orthology, IEA based on ROBO4 (Hsa)
- cdh5.S (cadherin 5 S homeolog): marker via orthology, IEA based on CDH5 (Hsa)
- robo4.S (roundabout guidance receptor 4 S homeolog): marker via orthology, IEA based on ROBO4 (Hsa)

Further genes annotated to more specific terms (49):
brd4.L, braf.L, rap1gap.S, wdr3.S, rap1gap.L, ret.L, habp2.L, ccnd1.L, braf.S, cdh1.L, nras.L, myc.S, ctnnb1.S, lef1.S, cbx7.L, runx3.S, ctnnb1.L, ccnd1.S, foxe1.L, foxe1.S, cat.2.S, cat.2.L, tp53.S, cbx7.S, minpp1.S,
cat.3.L, xrcc1.S, srgap1.L, xrcc1.L, minpp1.L, srgap1.S, rxrg.S, ret.S, myc.L, cdh1.S, lef1.L, runx3.L, atm.L, rxrg.L, nkx2-1.L, ndufa13.L, cat.L, wdr3.L, kmt2d.L, brd4.S, kmt2d.S, tp53.L, cat.3.S, hras.L
